chemical compound accumulation: decreased (zinc atom)
Saccharomyces cerevisiae S288C, Saccharomyces Genome Database phenotype annotations

Parent terms: is a chemical compound accumulation: decreased

Genes whose perturbation gives this phenotype (1):
- MTM1 (Mtm1p): null, classical genetics, zinc sulfate (1-5mM), significant decrease in cellular zinc levels relative to wt under conditions of zinc excess PMID:33872833
